Organism: Homo sapiens
Source: Harmonizome dataset TISSUES Text-mining Tissue Protein Expression Evidence Scores (part 1 of 2)
Set type: tissue
Association: protein-tissue associations from automated text-mining of biomedical literature
Measurement: association by text-mining

Genes (3347):
SRY, HSD3B1, INSL3, GNRH1, SHBG, FSHR, STAR, AR, AMH, DMRT1, SOX9, TPM3, INHA, MAGEA3, MAGEA4, MAGEA1, LHCGR, MAGEC1, NR5A1, H1-6, AFP, NR0B1, LDHC, STRA8, CYP17A1,
CTAG2, TF, PRM1, ESR1, HSD17B3, SSX1, FOXL2, CTCFL, MSH6, GPX4, PIWIL1, GPX1, SSX4, SSX4B, CREM, BAGE2, GPX5, HSD17B1P1, DAZL, TNP2, GATA4, ESR2, PRL, CLDN11, HSD17B6,
XAGE1B, TSPY1, IGF1, INS, ALPG, SOD2, TNP1, ALPP, PRAME, AMHR2, ZBTB16, CLU, RXFP2, ALPL, MAGEA10, POMC, SYCP1, CLGN, TSPY3, TSPY10, CAT, DAZ2, TEX101, SPA17, ZFY,
DAZ1, PGK2, ADAM2, PDHA2, TSPAN16, CYP19A1, FASLG, PRM2, DHH, BRDT, ACR, GDNF, GSTA2, GSTA3, GSTA1, OCLN, WT1, GSTA4, TSSK2, SPAG9, NR6A1, GAGE12I, EPPIN, SPAM1, FGF9,
GAGE1, PIWIL2, HSPA2, ACP3, DDX4, NANOS2, GJA1, TP53, NXF2B, NXF2, CYP11A1, GFRA1, FST, CT45A1, TSGA10, TESK1, CALM2, CALM3, CALM1, DDX25, SYCP3, PCNA, CDH2, ACE, DNTT,
TSKS, RBP1, USP26, ODF1, TGFB1, RBMY1A1, CATSPER1, ZFPM2, AKAP4, RSPO1, CASP3, TAF7L, SORD, CYP2B6, CCNA1, TJP1, IL1A, SOX8, SSX5, CTAGE1, ISYNA1, LUZP4, H2AC20, H2AC18, H2AC19,
CREB1, AKAP3, ACRV1, NASP, GLB1, POU5F1, IFT122, LDHA, HSPA4, PRND, MAGEC2, TSSK6, GSR, SPO11, KITLG, DDX3Y, DNAJB6, HPGDS, MAMLD1, DSPP, CTAG1B, NANOG, JUN, SOX3, HSFY1,
HSFY2, CABYR, SPAG4, RHO, DECR1, FSHB, CATSPER2, DNMT3L, BAX, MNX1, POU5F1B, SPATA4, ACTG1, ALB, MAGEB2, RNASEH2A, ESPN, MAGEA12, TSPO, TSSK4, CTCF, PRKAR2B, SAGE1, SSX3, CTAG1A,
ETV5, PASD1, CSAG3, CSAG2, AQP7, CYP26B1, DNAJB13, DNAH8, ACTB, G6PD, ODF2, INSL6, CTSL, CIMAP1A, LY6K, USP9Y, TXNDC2, BIRC8, ACSBG1, TUBA1A, ADCY2, MLANA, TSN, GNRHR, MAGEA9B,
MAGEA9, MIXL1, VCL, CYP51A1, NECTIN2, AFDN, CDY1B, PFN3, RARS1, HLA-A, UBE2H, NR5A2, CRISP2, PLG, H4C3, H4C2, H4C1, H4C6, H4C5, H4C4, H4C12, H4C11, H4C9, H4C8, H4C15,
H4C14, HSD11B2, H4C13, ADCYAP1, H4C16, BNC1, SLC2A8, BANF2, FOS, DNMT3B, KLHL2, BICD1, MAGEB1, TEX14, ACRBP, CSN1S1, CATSPER3, MEIG1, CYTL1, CMTM2, SPAG8, H3-3B, H3-3A, HORMAD1, CTNNB1,
GGNBP1, MAGEA6, CATSPER4, CALB2, COX7A2, ADGRA3, H3-7, PFKFB3, OAZ3, ODF4, UBC, DHRS9, RARA, TPM1, CDK16, CCT6B, LHB, CYP11B1, SPATA12, IL1B, SPAG6, LYZL4, SRD5A2, FN1, DDHD1,
DAZAP1, HSD11B1, CSTF2T, CCNB3, SOHLH1, PPP1CC, SRC, TSNAX, CYB5A, RXFP1, DBI, KRT18, GHRH, TEX11, PTGDS, DDX53, NECTIN1, GPAT2, EPS8, NUTM1, HSF2, NR4A1, TGFB3, GHRL, FABP9,
GSTM2, PGR, HMGB2, RPS27A, CST4, TPTE, KLHL10, LHX9, AQP8, UBE2D2, ACTR3, MSH4, PLCZ1, SEPTIN12, SLC39A8, CYP11B2, PDILT, H1-1, DNAH9, SMC1B, CD4, PIAS2, OSCP1, SPATA19, RFX2,
DDX47, SPAG5, SELENOS, TXNDC8, GAPDHS, CD46, ANK1, PGK1, CDYL, CMTM1, CDY2A, IZUMO1, UTY, ODC1, LEP, RHOXF2, SPEF2, SPATA17, UBB, SPACA3, TCP10L, RPL10L, RPL39L, SMCP, SNORA29,
CALR3, GTF2A1L, MAN2A2, FGF2, GAGE12G, MAEL, TESMIN, H2BC1, SEM1, LRRC52, CYLC2, CD9, RAD1, RPS4Y1, CST8, CYLC1, SLC25A31, STAG3, RPS4Y2, CFTR, AKR1C4, H1-0, PHTF1, TNF, RNF4,
LYZL6, PDE11A, HLA-B, RHBDD1, PIWIL4, THOP1, CCIN, TEKT5, KIFC1, FGF1, LDHB, PSAP, CCDC110, H1-7, ALG11, ENO2, SALL4, RGPD5, RGPD6, THRA, AURKC, DDX19B, ATRX, ITGA6, SPINK2,
FTL, FRY, PEBP1, ZFX, LIPE, GPRC6A, SLCO6A1, SPZ1, SULT2A1, NUF2, PATE2, GAPDH, GAGE12F, NGF, FXR2, SULT1E1, POLK, CETN1, DDX43, SPANXA1, SPANXA2, DKKL1, AQP9, DBT, DMRT2,
FIGLA, FUT4, AKR1B1, TDRD1, GPX3, TAF7, LIPI, POLL, FTH1, FMR1, NR2C2, NR2C1, RBMXL2, PFKFB4, GHSR, HSD3B2, NID1, ADCY10, SPEM1, DMRT3, TGIF2LX, FANK1, DNMT1, RSPH1, PDE8A,
RAD51, ESX1, CYP21A2, AKT1, GSTM3, SCARB1, PPARA, GARIN1A, ATRN, RHOXF1, PKDREJ, TCP10L3, TES, PMEL, PRLR, KNG1, RFX4, STARD6, SLBP, SOHLH2, HMOX2, UBE2B, ABCB1, CDH1, ZAN,
PGAM4, CCND2, PARP1, PPP1R7, SLC25A18, TXN, NR3C1, SP1, USF1, FSTL3, SUN5, TEKT2, ZFP42, HSPA4L, HORMAD2, MC2R, ZP3, TRPC6, CASP9, DYRK1A, H2BC26, KLK3, NPS, H2BC18, H2BC9,
H2BC5, ABCA17P, INHBB, LEPR, SOX5, FTHL17, ERV3-1, ART5, SHCBP1L, MAGEA2, FTMT, MC4R, LRWD1, HSF2BP, SEMG1, CT83, CALCA, RAD52, GPER1, STK31, PLAAT1, SCP2, RIMKLB, NANOS3, ACYP1,
UTF1, SPACA1, TCFL5, TRH, TRHR, CRH, CYP26A1, FGF4, SOX17, CDIPT, CTTN, DNAJC5B, CLDN3, IGF2, H2BC7, H2BC4, PABPC1, ACYP2, DNM2, KHDRBS3, ANKRD7, CREBBP, SERPINA5, SPATA18, SLC2A14,
STARD5, TRIM49, MAGEB4, PFN4, PENK, PIPSL, PDHA1, PAGE5, ZNF185, H2BW1, PPM1B, RFX1, CTSV, NME5, RGS22, ADAM29, ADAM21, TRPC3, ELL3, AHR, DYNLT4, GUSB, SULT6B1, ARMC3, MGAM,
TEKT4, STS, AVP, MC1R, INSR, CYP1A1, TCEA2, CSTF2, PHKG2, DNMT3A, NXF3, DEPDC1, PFN2, H1-2, ADAD1, INHBA, GDF3, CD99, CIRBP, REN, CREB3L4, UBL4B, GSTM5, TERT, SRD5A1,
FAM9C, CIB4, TBP, PRNT, SLC10A6, MACROH2A1, ZNF165, PRSS50, CDK4, IQCH, TEX19, TRIP4, RBMY1B, GATA6, NOS3, PPP1R42, CCDC83, TPM4, DHDDS, MYBL1, CTU2, NIM1K, MSH5, KIF3B, CFAP91,
CBLL2, ACVR2A, ERG28, PAPOLB, H1-9P, TSPYL2, KLK13, NRDC, HSPH1, SLC2A12, MCM8, MAGED1, SPATA7, OIP5, BCL6B, BBOX1, H2AB1, TRIM17, PATE4, HUS1B, TBPL1, VCY, VCY1B, MTA1, GOT2,
SOX2, VSIG1, PKD2L2, CORT, VIP, CSAG1, TESK2, ATP6V0A2, ADAM32, GDF9, SEC31B, HSD17B4, GNA15, ACTL8, CDY1, RBMXL1, PKD2L1, RBM11, RARG, UBXN6, DYNC1H1, GNA11, ARSA, DICER1, KHDRBS1,
ABCG2, MYCLP1, HSP90AA1, PBK, EXO1, TAF11, RLN3, H3C13, H3C14, H3C15, ALKBH7, AKAP11, MIF4GD, GUCY2C, ACTL7B, ABCC12, NPR1, XRRA1, AKR1A1, SMC6, SERPINB6, DYNLT1, TFAP2C, ACBD3, BMP8B,
STAU1, UBQLN3, TAF10, PDE5A, SLC2A7, EPB41L2, SOX6, CAPN13, CASP8, STK11, ATP1A4, POR, RBM44, PPP1CA, LYZL1, IGFBP3, KATNAL1, AMPH, CDK1, HSF1, PFN1, H2AB2, TRA2B, CCDC91, ADAM18,
TYR, VCX, KLK9, DDO, JAM3, NT5E, ZIM3, ZNF91, POLM, MAGEA8, ART1, DES, SUMO1, SPATA1, VCX2, ZNF202, FBXO39, BMP8A, NPY, ACP4, CMTM3, TRIM27, HEXA, YES1, TCP10L2,
SPATA6, STARD4, PLAC1, PHF7, ABHD1, EIF1AY, EGFR, CDKN1B, PRR20C, PRR20E, CCND1, SPESP1, RNF6, NPAP1, SLC11A1, KLK1, VCX3B, UBA1, TEKT1, PSMC3, PARG, DNAJB1, FDX1, ZNF474, RANBP17,
AIRE, WIPF3, FABP12, ADAM20, ZNF174, TESC, PKIA, DNAH5, SLC17A5, TSPYL4, TUBA4A, AQP1, TRERF1, USF2, CDK2, RALGPS2, CDKN2D, UCHL3, AP2A1, RPL39, VPS45, PROK1, CADM1, PXT1, NDN,
VCX3A, HSPD1, MAS1, RAD9B, NECTIN3, SPATC1, H2AX, CLK3, MYB, DUSP15, PIAS1, NINL, PSMC3IP, ARL4A, LGALS4, GLIPR1L1, PPP3R2, IGSF11, PLEK, EPHA10, GRTP1, TYRO3, DPPA2, CDC42, ZPBP,
EPB41L4A, SSX2IP, CEP55, SLC2A5, HK1, CYP1B1, TRIM60, SPATA22, GAL3ST1, HLA-C, HRAS, MLH3, NCOA2, TCP11, CCNB1, MARCHF11, OAZ1, CECR2, LANCL1, PLAT, CKLF, BCL2, YBX1, GGN, DNAH14,
DNAH12, HNRNPDL, UGT1A3, HUWE1, ODAD2, TOMM34, ZKSCAN7, KISS1R, HASPIN, TGIF2LY, ERCC4, GH1, NAA10, TGIF2, PTCH2, DNALI1, DMC1, MGAT5B, ETV2, GJB6, ART3, NPPA, GNAS, BRD4, NOTCH1,
BASP1, PLAU, CMTM4, DSCR8, PNMA2, PRR20A, PDGFRA, MTFR1, PDE4A, CCDC68, NPAS4, SOX15, MC3R, BIRC5, KCNMB3, GOLGA3, HNF4A, BMP4, FANCL, MAST4, SLC16A4, UBA6, NEK3, GP2, ACTL7A,
RACGAP1, ANXA5, SPAG16, CANX, MAGEB3, HSPA8, CTSD, IGSF1, MECOM, FURIN, CDKL1, UGT1A10, CDH24, SLC9B1, DNAJB14, FMR1NB, KDM3A, HIPK3, PRDM9, SLCO4C1, HYAL4, TSSK3, H1-5, SH3GL3, SYCP2,
ADAM7, ETNK2, UGT1A7, POTEF, LOXL3, PTGS2, KLF10, XKRX, KIF3A, NR1H4, FAAH, PPP1R11, UGT1A5, PTHLH, DNAJB8, UBE2A, LGR4, ID4, PRSS55, TMPRSS12, LANCL2, PSME4, TEX12, SSX6P, TSSK1B,
NR2F2, MBD3L1, TEX13B, MAK, CATSPERG, PTH, ILF3, SLC16A3, PTEN, TTR, NCAM1, EHD1, FOXM1, HSPB9, CCNY, NDRG3, CYP2R1, NEK2, SPATA2, KIT, DYNLT2B, SPANXN1, RNFT1, SPANXN3, PAGE2B,
DNAAF3, PLEKHJ1, CAPN11, H2AZ2, TRIM24, LGALS1, UGT1A9, MLH1, GTF2B, BNC2, SYCE1L, AKR1C3, SHKBP1, UGT1A1, ABCA5, TPTE2, SMC3, BCL2L1, ZBTB32, ACSBG2, UTP14A, XPO7, MDM2, MSH2, THY1,
DYRK4, H2AC8, H2AC4, DISP3, TPD52L3, PURG, SLC26A8, AMZ1, AMZ2, COQ3, PTTG1, RAD17, SLC43A1, DUSP13B, ZFYVE9, LGALS7, UGT1A8, IL6, CAST, TJP2, FSCN1, SMAD2, CCNA2, CNTLN, TRIM26,
MGAT5, UGT1A4, BRD3, LYAR, TSNAXIP1, PWWP2A, PRKG1, POLI, SSX8P, SPOPL, PREP, RET, ASZ1, ANKRD30A, M6PR, SMAD4, MYO3B, DCAF12L1, GHR, TDRP, CDK5, MTREX, TSACC, POTED, POTEB,
MIR3118-1, HNRNPC, FEM1B, CDADC1, CATIP, LRRC42, FLACC1, ACTRT3, HTN3, COL9A3, GOT1, ABCD1, RHCG, PLK4, APAF1, MGST1, ZNF222, KIF18A, ADAMTS19, RBP2, LATS1, AKR1C1, DHCR7, HOXA1, TSRM,
SPINK8, CCT6A, GLUD2, THAP4, TXNRD1, INTS6L, NUDCD1, ABCB9, SLC35A2, RDH14, KLF4, WBP2NL, DNAJA2, PRKAG1, PDE1A, RAD51AP2, CT55, PCDHA3, PRDX6, GLIPR1, ERBB2, JUP, OSBP, PDE10A, PFKFB2,
ABCC1, NOSTRIN, CDK14, FNDC3A, PRMT5, MCF2, SLC2A1, IPO5, PKD1L1, PPP2R5D, SLC6A7, MAP3K1, CALR, ZNF461, PYROXD1, HOXA4, PPIG, RBMY1J, PDGFB, LDLR, CYP2E1, CHGA, NPAT, FOXP2, DUX4L8,
FATE1, RNF133, MICAL2, PRSS42P, FIGNL1, AXL, TTC17, ETV4, CDK18, FGFR3, GLUD1, CBX2, STRBP, CDKN2C, KLK10, KDM5D, SCFD1, BRCA1, ELOA2, GK2, SYP, PSG9, HIPK1, TRIM66, PDGFRB,
TDRD5, PMP2, LRRC34, CCDC7, PFKFB1, CIMAP2, PRSS45P, CCER1, WNT2B, H2AC14, H2AC7, H2AC12, AZIN1, H2AJ, SLC39A14, CAMK4, HMOX1, MAST3, ADCY7, RHOBTB3, BPTF, COA8, MACROH2A2, NEXN, PRKY,
ASF1B, AGT, TAC1, PRKN, RBMX, H2AC17, ERCC1, GJB5, H2AC11, CT45A2, CT45A3, SST, GTSF1, CATSPERB, DND1, SDF4, KAT7, XPNPEP1, PHTF2, TTK, HSD17B2, PALLD, LRRC55, SPANXN2, DNAJA1,
MDH1, HERC4, TMEM225, RNF151, SPATA25, ZNF449, HEMGN, CD55, SPMIP8, PRNP, COL4A1, PPARG, LIPA, SYCE1, OXCT2, STK4, KTN1, PFKM, SEPTIN5, CFAP65, TIMP2, PATE3, PDYN, LRP8, SLC25A41,
BSG, ZMPSTE24, DUX4L6, WDR77, PDE4D, SLC35F1, GBA2, ARSH, HOXA5, C2CD4D, WHR1, CFAP97, SULT2B1, PRSS21, CSNK2B, CD44, MYO6, ROS1, UBL4A, PLA2G1B, STMN1, IZUMO4, MS4A5, DYDC1, TEX13A,
HDGF, CD81, COASY, TBL2, PRSS37, MTFR2, MMP2, ANKRD20A1, APOE, PTPA, CD79A, CNOT8, TUBD1, IDH2, MDH2, LIPJ, RAD21, TMEM95, PABPC5, NXF1, PLAAT5, TAS2R16, DUSP18, DUSP21, ZNF44,
TSPYL5, LRP2, CP, ANOS1, ZAR1, PRKD3, ITPRID2, RBM7, SLC11A2, CPA5, ALKBH4, CLMP, PROS1, AQP11, SLC14A1, FADS2, HEXD, NEK1, GCG, CDK17, WNT2, CDYL2, ZNF99, CST3, B3GAT2,
FAM9B, RAP2C, MYCBP, GSN, KIFAP3, RRAS, PRPF38A, UBE2S, PIP5K1A, SPMIP9, TEX35, OOSP2, DAB2, FEN1, DPAGT1, GLIPR1L2, ADCY9, NDRG2, RNF43, SMARCA4, USP9X, RPL24, MC5R, CLDN6, GNRH2,
IZUMO2, TH, SPACA4, ID2, MAPK8, CAGE1, BRD2, RAD18, UBQLNL, TGFB2, GJB3, SMARCA2, DDX3X, DPPA4, TAF1L, RARB, LAP3, MARK2, IZUMO3, PSMA8, SGSM1, HPX, RXRA, ADRB2, INCA1,
THBD, PUM2, SPAG1, IFITM2, SNRK, CCT5, SOX10, MIA2, USP25, HSP90AB1, PTCH1, DHRS4, ARHGAP20, LYZL2, DCDC1, NRTN, TMPRSS9, EPHX1, SCARA5, PLCD1, SMAD5, ZMYND15, PBX4, ODAD1, F11R,
AKAP1, ILF2, MEN1, SOX30, C1QBP, ARSF, XPA, ADCY4, EIF5A, MORF4, CHODL, RAI14, TMEM209, GGNBP2, MIER1, MARCHF10, OTUB1, SRD5A3, PYCARD, SLC9A3, SELENOW, USP29, KCNMB4, XAGE2, GJD3,
ABHD3, CRABP2, BDP1, HSD11B1L, XKR3, CXorf66, SERPINB1, SLC2A6, POLH, TGFBR2, MEX3D, EDNRA, MAPK1, SUMO2, RIMKLA, PRP4K, CTNNA1, APOA1, HTT, CASR, GGT1, GSS, MET, LIG3, CNTROB,
GIGYF1, POMT1, CDKN2A, VPS54, WDR13, SCRN1, RNH1, C14orf93, GTF2A2, ZBTB44, MTG1, CELF6, BMPR1A, LAMC3, TLK1, SPATA8, KLC3, SERPINA4, LIG1, LGALS3, PRSS53, RPL3L, EMB, DRC4, CNGA1,
APEX1, KIF20B, SLC25A27, UIMC1, AKR1B10, CSNK1G1, PDE7A, SOWAHC, FAM9A, MEI1, SDR39U1, SPEF1, GIGYF2, RUNX1T1, LRPAP1, PTGES, ZNF214, CIB1, MAGEB18, ETAA1, HDAC9, PMCH, CRIPTO, LIF, FDFT1,
TMBIM6, RALA, CCND3, NOX5, SEC13, VDR, ZCCHC9, ZNF112, WDR20, PADI6, ZNF106, CYP27B1, TLR1, FUOM, KLK6, SPATA33, FLT1, MAGEB16, MAGEF1, SLC16A7, MEA1, ZNF479, B3GNT8, HIF1A, TM2D1,
RXFP4, PKD2, CCNL2, NGFR, CD34, PTPN13, CUL3, PSMG1, GRK4, ZNF354A, PNMA1, TPGS1, ZNF331, ESCO2, G6PC1, GDPD4, PPARD, C1QTNF9B, INSL4, TUBA8, LPA, LRP1B, KNL1, ARGFX, C1QTNF8,
SPANXD, LEPROT, NMUR2, ENO4, JAK2, RECQL, SLC25A17, GFAP, B4GALT6, PLA2G2C, MAPK3, WDR25, AKR1C2, TATDN2, GH2, AURKB, TSHB, CNNM4, ZYX, FKBP6, SKP1, NEUROG3, LOX, TPM2, FOSL1,
SPATA20, DLL1, PKD1, LRRC70, ADCY5, CDKN1A, SDF2L1, KLK5, B2M, RPS4X, HLA-F, HCG4P11, DDX24, CALCRL, PRPS2, CFAP20, CETN2, MRE11, KISS1, ITGB1, MNS1, NANOS1, SUCO, HJURP, ENKUR,
PRTN3, MORC4, SLF1, DIRC1, SPDYA, TSPAN1, GAS6, SYT16, PELI2, ZNF184, LBX2, FHL5, ATG13, ZNF653, YTHDF2, MAP4K5, MGARP, NR1I3, YBX2, UBE2K, RNF217, RPL22L1, INSL5, FXR1, ALDH3B1,
CSNK1G2, CDH18, PRDX1, EPB41, CLOCK, MGAT4C, CETN3, MYC, WNT6, SLC37A1, ICMT, SLC1A7, NOBOX, NMS, YY1, NDUFV1-DT, ZNF517, ZNF250, ZNF629, ZNF763, ZNF501, DNM3, SPATA3, GOLGA6B, GOLGA6A,
IGF1R, ZNF101, ADCY1, HYDIN, HSPA5, CCNK, WEE2, ADM, KIFBP, HOXA10, TTC29, DIAPH2, LAYN, GM2A, ZNF569, ADCY3, PTDSS2, CDK11A, PAPSS1, LETM2, SEC31A, CNOT9, IPO11, MEX3B, GSTM4

Set: testis
A typically paired male reproductive gland that produces sperm and that in most mammals is contained within the scrotum at sexual maturity. (BRENDA Tissue and Enzyme Source Ontology, BTO_0001363)
